Morus alba: curated Gene Ontology annotations
Source: UniProt-GOA
Evidence codes: EXP inferred from experiment; IDA direct assay

chitinase activity (molecular function, GO:0004568)
- P86800 (Insecticidal protein LA-b): enables, IDA PMID:20109180
- A7XQ02 (Mulatexin): NOT enables, IDA PMID:19476960
- P86799 (Insecticidal protein LA-a): enables, IDA PMID:20109180

chitosanase activity (molecular function, GO:0016977)
- P86800: enables, EXP PMID:20109180
- P86799: enables, EXP PMID:20109180

endochitinase activity (molecular function, GO:0008843)
- P86800: enables, EXP PMID:20109180
- P86799: enables, EXP PMID:20109180

extracellular region (cellular component, GO:0005576)
- P86800: located in, IDA PMID:20109180
- A7XQ02: located in, IDA PMID:19476960
- P86799: located in, IDA PMID:20109180

chitin catabolic process (biological process, GO:0006032)
- P86800: involved in, IDA PMID:20109180
- A7XQ02: NOT involved in, IDA PMID:19476960
- P86799: involved in, IDA PMID:20109180

defense response to Gram-negative bacterium (biological process, GO:0050829)
- L8BRS3 (Germin-like protein): involved in, IDA PMID:23284650

defense response to Gram-positive bacterium (biological process, GO:0050830)
- L8BRS3: involved in, IDA PMID:23284650

defense response to fungus (biological process, GO:0050832)
- L8BRS3: involved in, IDA PMID:23284650

defense response to insect (biological process, GO:0002213)
- P86800: involved in, IDA PMID:20109180
- A7XQ02: involved in, IDA PMID:19476960
- P86799: involved in, IDA PMID:20109180
